Relations of Homo sapiens KCNE1 in MSigDB transcription factor motif sets, through Pathway Commons

KCNE1 has its expression controlled by FOXO4; RFX1.